# MP_VISCEROMEGALY

Organism: Mus musculus
Source: MSigDB 2026.2.Mm, Mammalian Phenotype Ontology

abnormal enlargement of the internal organs in the abdomen, including liver, spleen, stomach, kidneys, or pancreas

Members (1045):
1700025G04Rik, 1700034E13Rik, 2010003K11Rik, a, Aass, Abca1, Abca5, Abcb11, Abcb4, Abcc2, Abcd3, Abcg5, Abcg8, Abhd17c, Abraxas2, Abtb1, Acan, Ace2, Ackr4, Acot12, Acox1, Acoxl, Acsl5, Acsm3, Acvrl1,
Adamts1, Adamts2, Add2, Adgrf1, Adh6a, Adrb2, Afdn, Agbl4, Agl, Agpat2, Agpat5, Agtr1a, Ahr, Ahsp, Aida, Aif1l, Aim2, Aimp1, Aire, Ajuba, Akr1b7, Alkbh7, Alms1, Alox15, Alox5,
Amacr, Angptl3, Ank1, Anxa1, Ap4e1, Apbb1ip, Apc, Apobec1, Apoe, Arf4, Arg1, Arhgef1, Arid4a, Armh4, Arnt2, Asah1, Asb1, Asb7, Ascc2, Asic3, Asxl1, Atm, Atp4a, Atp5f1b, Atp5if1,
Atp5mg, Atp8b1, Azgp1, B3gnt5, B3gnt7, B4galt1, Babam1, Bax, Bbs12, Bbs2, Bbs4, Bccip, Bckdk, Bcl2, Bcl2l11, Bcl2l12, Bcl3, Bcl6, Bco2, Bhlha15, Bhlhe40, Bhmt, Bicc1, Bicdl1, Bicdl2,
Bin3, Blnk, Bmf, Bnip3l, Bok, Bpgm, Bpnt1, Brd10, Bscl2, Bsg, Bst2, Btbd16, Btbd18, Btbd7, Btg1, Btnl4, Bub1b, C1qtnf1, C4b, C9orf72, Cabp1, Cacna2d2, Cactin, Calb1, Camk1d,
Cand1, Canx, Card11, Card14, Casp8, Cav1, Cbfa2t3, Cbl, Cbs, Ccdc110, Ccdc154, Ccdc198, Cckar, Ccl17, Ccl25, Ccl28, Ccn3, Ccne1, Ccr2, Ccr3, Ccr7, Cd209c, Cd247, Cd36, Cd38,
Cd47, Cd5, Cd72, Cdca7l, Cdk12, Cdkn1a, Cdkn1b, Cdkn2b, Cdkn2c, Cebpa, Cebpb, Cer1, Ces1c, Ces2a, Cfap161, Cftr, Champ1, Chd2, Chd5, Chic2, Chmp2b, Chordc1, Chst10, Chst2, Chsy1,
Ciao2b, Cimap1b, Cish, Clasp1, Clca2, Clcnkb, Cldn12, Cln8, Clnk, Clspn, Cnga3, Cngb3, Cnot6l, Cobll1, Cog5, Col1a1, Col1a2, Col27a1, Col4a5, Col9a3, Coro1a, Cox6b1, Cpe, Cpox, Creb3l2,
Crebbp, Crlf2, Crocc2, Csf1r, Csnk2a2, Cst6, Ctdspl2, Ctla4, Ctsa, Ctsg, Cul5, Cul9, Cxcr2, Cybb, Cybrd1, Cycs, Cyld, Cyp11b1, Cyp19a1, Cyp1a1, Cyp21a1, Cyp27a1, Cyp2c70, Cyp2f2, Cyp4v3,
Dach2, Dbnl, Dcaf5, Dcaf8, Dcc, Dck, Decr1, Def6, Dennd10, Dguok, Dhcr7, Dhfr, Dhx40, Diaph1, Dido1, Disp3, Dkc1, Dlk1, Dmd, Dnajc15, Dnase1, Dnase1l3, Dnmbp, Dock2, Drgx,
Dtx1, Duox2, Dusp16, Dusp22, Dusp6, E2f2, Ebf2, Ebna1bp2, Egln1, Egr1, Eif2a, Eif2ak1, Eif2d, Enpp1, Entpd5, Epas1, Epb41, Epb42, Epg5, Epgn, Epha6, Ephb1, Ephb2, Epo, Eppin,
Erap1, Ercc2, Esr2, Esyt2, Etfb, Etv6, Exoc6, Extl3, Eya2, Ezh2, F9, Fa2h, Fabp2, Fads2, Fah, Fam120c, Fam124a, Fam161b, Fam167a, Fam210b, Fam227b, Fam3d, Fam76b, Fam81a, Fancd2,
Fancm, Fas, Fasl, Fat3, Fbn1, Fbrsl1, Fbxo25, Fbxo7, Fbxw16, Fbxw18, Fbxw20, Fcgr2b, Fcrla, Fdx2, Fech, Fen1, Fer, Ffar4, Fgd5, Fgf20, Fgf21, Fgl2, Fhip2b, Fkbp4, Flcn,
Fli1, Flt3, Flvcr1, Fmo3, Fmo5, Fnip1, Foxo3, Foxp3, Foxred1, Fsd2, Fshr, Ftx, Fzd9, G6pc1, Gadd45b, Gadl1, Gak, Galnt13, Galnt3, Galr1, Gapvd1, Garin1a, Garin2, Gata1, Gba1,
Gcgr, Gdf6, Gfi1b, Ggct, Gigyf2, Git2, Gjb4, Gjb6, Glmp, Glrb, Gls2, Gm10851, Gm5148, Gna15, Gnb4, Gngt2, Gnl2, Gnmt, Gnptab, Golt1b, Got2, Gp2, Gpat3, Gpi1, Gpld1,
Gpr101, Gpr12, Gpr132, Gpr146, Gpr45, Gpr61, Gpr83, Gpx7, Grb10, Grk6, Grn, Gsdma3, Gstcd, Gstz1, Gt(ROSA)26Sor, Gtf2ird1, Gulo, H2bc4, Hacd3, Hacl1, Hadha, Havcr1, Havcr2, Hcls1, Hcst,
Hddc3, Hephl1, Hgsnat, Hhat, Hif1an, Hint2, Hk1, Hmga1, Hmgcs2, Hmox1, Hmox2, Hnf1a, Hormad2, Hoxc13, Hpcal1, Hprt1, Hs3st3b1, Hsd17b3, Hsh2d, Hspbap1, Id3, Ids, Idua, Ifitm1, Ifng,
Ifnk, Igf2, Igf2bp2, Igf2r, Igfbp2, Igfbp3, Ighm, Iglon5, Iigp1c, Ikbkg, Ikzf1, Ikzf3, Il10, Il10rb, Il17a, Il17rc, Il18bp, Il1r1, Il2, Il2ra, Il2rb, Il2rg, Il6st, Ing1, Ing2,
Inpp5d, Insr, Ipo7, Iqcm, Irag1, Irf4, Irf8, Itch, Itfg2, Itga2b, Itgad, Itgal, Itgb2, Itgb3, Jak1, Jak2, Jak3, Junb, Katnal2, Kbtbd11, Kbtbd2, Kcna10, Kcnh8, Kcnn4, Kdm3a,
Kif15, Kif16b, Kiss1r, Kit, Klf1, Klf13, Klf3, Klf6, Klhl1, Klk8, Klrg2, Klrk1, Kmt2a, Kmt2b, Knop1, Kras, Krt1, Krt18, Krt34, Krt8, Lactb2, Lag3, Larp1, Lat, Lat2,
Lbp, Lbr, Lcmt1, Lcn2, Ldha, Ldlr, Lep, Lepr, Letmd1, Lgals3, Lgals9, Lgmn, Lhcgr, Lhx5, Lig1, Lig4, Lipa, Lmod3, Loricrin, Lpin1, Lrp4, Lrp6, Lrrc17, Lrrc56, Lrrk1,
Lrrtm2, Lta, Ltb, Ltbp4, Ltbr, Luc7l, Ly6a, Lyn, Lyz2, Lztr1, Macroh2a2, Maf, Man2a1, Mapkapk3, Mapkbp1, Marchf3, Mark2, Mark4, Marveld2, Mat1a, Mavs, Mbd2, Mboat2, Mc2r, Mc4r,
Mcm2, Mcm4, Mcts1, Mdm2, Mecp2, Mefv, Mertk, Metrn, Mettl23, Mettl25, Mettl4, Mfge8, Mfsd1, Mfsd2b, Mgat2, Mgrn1, Mid2, Mir142hg, Mir144, Mir146, Mir451a, Mlh1, Mlkl, Mllt10, Mllt6,
Mlxipl, Mmp13, Mmp15, Mmp2, Mpig6b, Mpl, Mpp1, Mpv17l2, Mri1, Mroh8, Mss51, Mst1r, Mstn, Mtap, Mtarc1, Mtmr11, Mtss1, Mvk, Mxi1, Myb, Myc, Myct1, Naa10, Nadk2, Nadsyn1,
Nalcn, Napa, Nav1, Naxe, Nbeal2, Ncf1, Nckap1l, Ncoa2, Ncoa3, Ncoa6, Ncor2, Ndfip1, Ndrg3, Neil1, Nelfa, Nemp1, Neu1, Neurl4, Nfatc2, Nfe2, Nfe2l2, Nfil3, Nfkb1, Nfkb2, Nfkbiz,
Ngp, Nhlh2, Nhsl2, Nisch, Nlrc5, Nlrp12, Nlrp1a, Nlrp3, Nlrp9b, Nmnat3, Nnmt, Nol3, Nos3, Notch3, Npbwr1, Npc1, Npm1, Npy2r, Npy6r, Nr1h3, Nr1h4, Nsmce1, Nt5e, Nub1, Nucb1,
Nup155, Nup42, Nwd1, Nxnl2, Oca2, Ociad1, Odad3, Olah, Opa3, Oprl1, Or1e1c, Or9g4, Orai1, Orm2, Osmr, Otc, P2ry14, Pabir2, Padi4, Panx2, Pappa2, Parp1, Parp2, Parva, Pawr,
Pax9, Pck1, Pcsk1, Pdcd1, Pdcd6ip, Pdgfc, Pdik1l, Pdk2, Pdlim7, Peli1, Pex1, Pex26, Pex7, Pfkm, Pglyrp4, Pgm3, Phactr1, Phf19, Phf20l1, Phkb, Picalm, Piezo1, Pik3c2a, Pik3cd, Pkd2,
Pkhd1, Pklr, Pla1a, Pla2g15, Pla2g5, Plaat3, Plcb1, Plcb2, Plcb4, Plcd1, Plcg2, Pld4, Plek2, Plekha5, Plekhn1, Plscr4, Pnpla5, Podxl2, Pole, Pole2, Pomc, Pomk, Ppa1, Ppara, Pparg,
Ppargc1b, Ppbp, Ppia, Ppm1d, Ppp1r15a, Ppp2r5a, Ppp2r5c, Ppp4r3b, Ppp5c, Ppt2, Pramel12, Prdm13, Prdx1, Prdx2, Prdx5, Prep, Prkaa1, Prkaa2, Prkab1, Prkag1, Prkcd, Prkg1, Procr, Proser2, Prr23a4,
Prrg4, Prss33, Prss35, Prss55, Psmb11, Pspc1, Pstpip1, Pstpip2, Ptch2, Pten, Ptgs1, Ptgs2, Ptpn11, Ptpn2, Ptpn22, Ptpn6, Ptprc, Ptprz1, Pygl, Pzp, Rab2a, Rabgap1, Rac1, Rad50, Raf1,
Ranbp17, Rap1gap, Rap1gds1, Rapgef6, Rasa3, Rasgrp1, Rassf5, Raver1, Rbbp4, Rbm10, Rbm38, Rc3h1, Rcbtb2, Rdh1, Rel, Relb, Retnlb, Retreg2, Rffl, Rgl1, Rgs2, Rgs4, Rgs9, Rigi, Rinl,
Rit1, Rnaseh2a, Rnaset2b, Rnd2, Rnf115, Rnf128, Rnf20, Rnf208, Rnf223, Rnf43, Rnf5, Ror1, Rorc, Rpe, Rpl12, Rpusd2, Runx1, Runx2, Ryr1, Ryr2, Sac3d1, Samd9l, Sart1, Sc5d, Scarb1,
Scarf1, Scg5, Scn8a, Scp2, Sec24b, Sec61a1, Sell, Sema4d, Serpina12, Serpinc1, Sesn1, Sgsh, Sh2b3, Shank1, Sharpin, Shisal1, Shld1, Shmt2, Sik3, Sipa1, Sirpa, Sirt1, Sirt7, Six1, Skil,
Slc10a1, Slc11a1, Slc11a2, Slc12a5, Slc13a1, Slc15a5, Slc20a1, Slc22a29, Slc25a17, Slc25a23, Slc29a3, Slc2a5, Slc37a4, Slc38a7, Slc3a1, Slc48a1, Slc4a1, Slc4a4, Slc51b, Slc5a10, Slc7a7, Slc9b1, Slfn14, Smap1, Smcr8,
Smg1, Smg6, Smpd1, Smurf2, Snca, Snord50a, Snord50b, Socs1, Socs3, Sod2, Sos1, Sox4, Spi1, Spic, Spin4, Spred1, Spred2, Spta1, Sptb, Sptbn1, Sqstm1, Srp14, Srpx, Srrm1, Sstr2,
Ssu2, St8sia6, Stag1, Stat5b, Steap3, Steap4, Stim1, Sting1, Stk11, Stoml1, Stx2, Sugp1, Sulf2, Sult1a1, Sun5, Susd6, Sval1, Syngr1, Tagap1, Tagln2, Tal1, Tank, Tbc1d7, Tbk1, Tbl1xr1,
Tbrg1, Tbxa2r, Tcaf2, Tceanc2, Tent4a, Tet2, Tgfbi, Thbs2, Tifab, Timd6, Tincr, Tiparp, Tkfc, Tle4, Tlr4, Tlr5, Tlr7, Tlr8, Tmc7, Tmcc2, Tmed6, Tmem116, Tmem138, Tmem209, Tmem35a,
Tmem45a, Tmem74, Tmprss6, Tnf, Tnfaip3, Tnfaip8l1, Tnfaip8l2, Tnfrsf11a, Tnfrsf11b, Tnfrsf13b, Tnfsf11, Tnfsf12, Tnip1, Tnr, Tnxb, Tom1l2, Top3b, Tox, Tph2, Tpi1, Tpp2, Tppp3, Tprg1, Traf3ip2, Traf6,
Trak1, Trap1, Trappc1, Trappc2l, Trex1, Trim21, Trim37, Trip6, Trp53, Trp53inp1, Trp53inp2, Trpc1, Tspan32, Tspan33, Ttc7, Ttc9, Txnip, Tyk2, Tysnd1, Uaca, Ube2n, Ubqln4, Ubtf, Ulk1, Unc13d,
Unc93b1, Ung, Urah, Uros, Usp21, Vamp4, Vcan, Vhl, Vnn3, Vps33a, Vps4a, Vrk3, Vti1b, Wars1, Was, Wdfy2, Wdfy3, Wdr11, Wdr27, Wdr49, Whrn, Wipf1, Wnt2b, Wnt5a, Wwox,
Wwtr1, Xpo5, Xrcc5, Xylt2, Zbed6, Zc3h12a, Zc3h8, Zcchc17, Zdhhc13, Zfand2b, Zfand6, Zfat, Zfp14, Zfp236, Zfp354a, Zfp36, Zfp871, Zfpm1, Zkscan7, Zscan10

Exact source: MP:0013328
